Transcription factor: ZNF157 (zinc finger protein 157)
Species: Homo sapiens
Database: ChEA3 tissue library, liver
Content: genes co-expressed with the factor in samples of this tissue

Co-expressed genes (300):
TAF1L, RP11-157G21.2, CYP27C1, TNRC18P2, PRR23C, ZNF557, CLLU1-AS1, RP11-217O12.1, ASB10, BTF3P8, THEMIS, EFCAB6, TMTC3, RP3-395C13.1, LCMT2, RP11-809N15.3, CTD-2182N23.1, HNRNPCP6, BTF3P15, KBTBD12, MTND4LP5, IZUMO2, CTD-2521M24.4, ZNF302, CTB-159G17.3,
RP11-144G6.13, RP11-170N16.2, TAS2R40, RP11-266L9.1, FCGR1CP, FHL3, RP3-499B10.3, ACYP1, VSX1, MTND2P6, SPATA4, AC083873.4, APOOL, MTCO1P25, HLA-DRB7, MTCYBP16, ZNF570, CCNL2P1, AGGF1P2, ASB2, RP11-345J4.1, CD6, TRAV13-2, GPM6A, OLA1P2,
CYP4F8, TSEN15P2, TRAV38-2DV8, RP11-1134I14.6, RPL35AP31, CIB3, RP11-270M14.1, GMCL1P2, PLN, IGHEP2, CRLF3, TRMT10B, KCNA7, SCYL3, AGGF1P1, EIF3EP2, HUS1B, MIXL1, CTD-2165H16.3, RP11-318A15.7, TRAV29DV5, PRR19, TYR, TTC21A, RBBP4P5,
CD1E, LY9, MEIKIN, HTR3C, RP13-93L13.2, ZNF430, PCDH11X, CTD-3107M8.2, CENPCP1, TRAF5, CMB9-22P13.1, HSP90AB7P, AC019181.3, CR2, RPL5P33, AC105339.1, ADAM3A, RP11-771F20.1, NXT2, AC012314.19, ANKRD34A, PNLIPRP1, CLCN1, VN1R105P, GUSBP3,
RPL34P26, RP11-548K12.12, ZNF81, ASNSP4, RPL35P8, PLA2G2C, LMNTD1, THAP8, CTD-2158P22.1, RBM43P1, RP11-719L21.1, RP11-617J18.1, AC019109.1, RP1-190J20.2, RP11-953B20.2, AC013262.1, PLEKHA3, ASB11, RP11-758N13.3, RPL7AP73, IGKV2-4, PNMA8B, CTD-2522B17.8, SLIRP-OT1, OR51E1,
RNF17, BTF3L4P3, RP11-38C17.1, RP11-229P13.2, PDE6G, CALHM2, GIMAP4, CTD-2547L16.3, AL645728.1, AC005176.2, KCNA1, RP11-292B8.2, RPL29P2, NDUFAF4P1, HMGB1P8, PRSS40A, RPL5P15, MAP4K1, LIN52, SLC36A3, SLC19A4P, XXBAC-BCX360G3.2, XXBAC-BPG554J19.2, RPS2P24, WDR93,
PPM1K, ALKAL1, FGD5P1, AC111200.2, TBC1D10C, PDZD7, RP11-570L14.1, XXBAC-BPG541D20.6, RP11-693N9.2, TNFRSF4, RP11-382D8.5, ACOXL, AC010150.1, GPATCH1, FBXL9P, TRAT1, RP11-169L17.3, MTND1P2, CIMIP5, ZNF85, ZNF99, ATAD3C, OR7D2, PDE1B, RAB38,
RP11-90H3.1, MTCO3P13, WBP2NL, EML1, B3GLCT, ZNF136, MTND4P30, BNIP3P37, RBM22P2, CHRNB4, GRAP, RP11-760D2.13, RP11-586D19.1, GIMAP2, MFAP1P1, SESN1, CTRC, HMGB1P39, AL049794.1, RP11-24C14.1, ASB18, MYADML, RP11-1016B18.1, RP11-2I17.1, MTND2P8,
KLRG1, ZNF681, RPS6KA5, CYP4F62P, RP11-307A17.2, C1orf167, NPM1P41, PTGDR, AC098614.2, NANOG, RP11-791G16.2, GS1-388B5.4, IGKV1-13, KRTAP9-6, RP11-390M11.1, RP11-57G10.1, PSPN, CHST12, CLNK, VENTXP4, ZNF582, KIR3DX1, ACTRT1, GIMAP7, PURG,
SLC9A4, DDX25, OSTF1, CD244, RP1-296G17.3, RP11-624J6.2, C17orf100, RP11-927P21.7, TCHP, ZNF257, SIDT1, ZNF599, RP11-24B13.2, RP11-529J17.3, AC009967.3, AC073065.3, RP11-730A19.5, ZNF101, TMEM213, RPL21P18, AC243756.1, CHST6, CYP20A1, MTND1P10, DENND1B,
ATP1A4, IGHVII-20-3, PLD5, ARL11, RP4-701O16.5, IGKV2OR2-1, NOS1, AC006042.8, FRG2, AC090154.1, RPL5P11, CLEC3A, FCRLB, SLCO5A1, RP11-302M6.4, HCG4P3, PDE6B, ZNF716, NEPNP, AC094019.4, HEMK1, LCTL, SEPTIN1, CIPC, SLC25A35,
PCDHGA8, UBE2D1, RNFT2, MYCBPAP, HNRNPA1P44, OR7E94P, ITGB7, LPAR6, CACNA2D2, NECAP2, FASLG, DTNBP1, IQCF1, RP11-483K5.2, POU5F1B, RP11-154D3.1, TMEM78, RPS10P27, RNF168, IL2RG, CTC-539A10.7, CTD-2345M20.2, RP11-548N1.1, TDRD12, PPT2-EGFL8
